cerebellar molecular layer morphogenesis
Rattus norvegicus, Gene Ontology annotations

The process in which the anatomical structure of the cerebellar molecular layer is generated and organized. The molecular layer is the outermost layer of the cerebellar cortex. It contains the parallel fibers of the granule cells, interneurons such as stellate and basket cells, and the dendrites of the underlying Purkinje cells.

Identifier: GO:0021687
Parent terms: is a anatomical structure morphogenesis; part of cerebellar molecular layer development; part of cerebellar cortex morphogenesis
Child terms with annotated genes: cerebellar molecular layer formation (1)
Aspect: biological process
Evidence codes: IEA electronic annotation; ISO sequence orthology; ISS sequence or structural similarity

Genes annotated directly (1):
- Zfp365 (zinc finger protein 365): involved in, ISS; IEA; ISO

Further genes annotated to more specific terms (1):
Dll1
